Organism: Schizosaccharomyces pombe
Source: Gene Ontology annotations
Aspect: biological process
Evidence codes: EXP inferred from experiment; IBA biological aspect of ancestor; IC inferred by curator; IDA direct assay; IEA electronic annotation; ISO sequence orthology

Genes annotated directly (16):
- SPOM_SPBC9B6.11C (CCR4/nocturin family endoribonuclease): involved in, IBA
- ppk26 (PAN complex subunit Ppk26): involved in, IEA; IBA
- not2 (CCR4-Not complex subunit Not2): involved in, IDA PMID:26804377; IDA PMID:27851962; IDA PMID:30601114; IBA; 1 more
- not3 (CCR4-Not complex subunit Not3/5): involved in, IDA PMID:26804377; IDA PMID:27851962; IDA PMID:30601114; IBA; 1 more
- caf1 (CCR4-NOT core DEDD family RNase subunit Caf1): involved in, EXP PMID:19307292; IDA PMID:26804377; IDA PMID:27851962; IDA PMID:30601114
- vts1 (RNA hairpin-binding protein): involved in, IBA
- zfs1 (zinc finger protein): involved in, IDA PMID:30601114
- pan3 (poly(A)-specific ribonuclease complex subunit Pan3): involved in, IEA; ISO; IBA
- mot2 (CCR4-Not complex subunit Mot2): involved in, IDA PMID:26804377; IDA PMID:27851962; IDA PMID:30601114; IBA
- pan2 (poly(A)-specific ribonuclease complex subunit Pan2): involved in, IEA; IBA
- puf3 (pumilio family RNA-binding protein Puf3): involved in, IDA PMID:30601114
- not1 (CCR4-Not complex subunit Not1): involved in, IDA PMID:26804377; IDA PMID:27851962; IDA PMID:30601114; IEA
- pabp (major poly(A) binding protein Pabp/Pab1): involved in, IDA PMID:29932902
- rcd1 (CCR4-NOT complex subunit Rcd1): involved in, IDA PMID:26804377; IDA PMID:27851962; IDA PMID:30601114; IBA
- not11 (protein Not11): involved in, IC
- ccr4 (CCR4-Not complex subunit Ccr4): involved in, IDA PMID:26804377; IDA PMID:27851962; IDA PMID:30601114; IBA

Complexes and other annotated entities (1):
- CCR4-NOT mRNA deadenylase complex: involved in, IDA PMID:27851962

GO term: nuclear-transcribed mRNA poly(A) tail shortening
Shortening of the poly(A) tail of a nuclear-transcribed mRNA from full length to an oligo(A) length.
Identifier: GO:0000289
Parent terms: is a nuclear-transcribed mRNA catabolic process; part of nuclear-transcribed mRNA catabolic process, deadenylation-dependent decay
